extracellular exosome biogenesis
Homo sapiens, Gene Ontology annotations

The assembly and secretion of an extracellular exosome, a membrane-bounded vesicle that is released into the extracellular region by fusion of the limiting endosomal membrane of a multivesicular body with the plasma membrane.

Identifier: GO:0097734
Synonyms: exosome assembly or secretion; exosome biogenesis; exosome production
Parent terms: is a extracellular vesicle biogenesis
Child terms with annotated genes: extracellular exosome assembly (1); exosomal secretion (4)
Aspect: biological process
Evidence codes: IMP mutant phenotype; ISS sequence or structural similarity

Genes annotated directly (2):
- PDCD6IP (programmed cell death 6 interacting protein): involved in, ISS
- ATP13A2 (ATPase cation transporting 13A2): involved in, IMP PMID:25392495

Further genes annotated to more specific terms (5):
RAB11A, COPS5, RAB27A, TSG101, CD34
